Gene set: MP_ABNORMAL_PRIMARY_OVARIAN_FOLLICLE_MORPHOLOGY
Species: Mus musculus
Database: MSigDB 2026.2.Mm, Mammalian Phenotype Ontology
Description: any structural anomaly in the ovarian follicle that is characterized by the presence of a single layer of granulosa cells
Exact source: MP:0009362

Members (38):
- Wwox (WW domain-containing oxidoreductase)
- Bnc1 (basonuclin zinc finger protein 1)
- Wt1 (WT1 transcription factor)
- Tbpl2 (TATA box binding protein like 2)
- Fst (follistatin)
- Prlr (prolactin receptor)
- Sycp2l (synaptonemal complex protein 2-like)
- Smad3 (SMAD family member 3)
- Eef2k (eukaryotic elongation factor-2 kinase)
- Brip1 (BRCA1 interacting protein C-terminal helicase 1)
- Bmi1 (Bmi1 proto-oncogene, polycomb ring finger)
- Ranbp9 (RAN binding protein 9)
- Gclm (glutamate-cysteine ligase, modifier subunit)
- Cpeb3 (cytoplasmic polyadenylation element binding protein 3)
- Scai (suppressor of cancer cell invasion)
- Grem2 (gremlin 2, DAN family BMP antagonist)
- Inha (inhibin alpha)
- Spidr (scaffolding protein involved in DNA repair)
- Safb (scaffold attachment factor B)
- Rec114 (REC114 meiotic recombination protein)
- Polr3h (polymerase (RNA) III (DNA directed) polypeptide H)
- Hmmr (hyaluronan mediated motility receptor (RHAMM))
- Rnf111 (ring finger protein 111)
- Redic1 (regulator of DNA class I crossover intermediates 1)
- Top6bl (TOP6B like initiator of meiotic double strand breaks)
- Sohlh2 (spermatogenesis and oogenesis specific basic helix-loop-helix 2)
- Fshr (follicle stimulating hormone receptor)
- Sohlh1 (spermatogenesis and oogenesis specific basic helix-loop-helix 1)
- Lep (leptin)
- Nsmf (NMDA receptor synaptonuclear signaling and neuronal migration factor)
- Tmco1 (transmembrane and coiled-coil domains 1)
- Irs2 (insulin receptor substrate 2)
- Prkaa1 (protein kinase, AMP-activated, alpha 1 catalytic subunit)
- Prop1 (paired like homeodomain factor 1)
- Hsf2bp (heat shock transcription factor 2 binding protein)
- Atr (ataxia telangiectasia and Rad3 related)
- Mcm8 (minichromosome maintenance 8 homologous recombination repair factor)
- Mei4 (meiotic double-stranded break formation protein 4)
